Organism: Homo sapiens
Source: Harmonizome dataset NURSA Protein Complexes
Set type: protein complex
Association: protein-protein complex associations by identification of protein in complex recovered using IP-MS
Measurement: protein complex by immuno-precipitation followed by mass spectrometry

Genes (139):
DDX19A, RUVBL2, EPRS1, HSPA5, TUBB7P, CCT5, DCP1A, PCBP1, MOB1A, U2AF1, PLOD3, MTUS1, PCBP2, ACACA, MTCL1, RACGAP1, MVB12A, HSP90AB1, MSH2, TOP3B, HNRNPA0, DDX17, PUF60, KIFC1, NQO1,
RPS3, CCT4, MKI67, SNRNP200, HSPA1L, YWHAE, VPS37B, KIF2C, TERF2IP, PPP1CA, RFC4, KLHL13, HSPA8, PTBP1, TUBA1C, RFC3, DDX39A, RUVBL1, TUBB2A, TRIP13, TUBA3E, KCTD15, NELFB, TUBB6, TUBB,
ACTG1, LRRC10, AHNAK, EDC3, MARK3, SRRM2, HSPB1, WIZ, HSPA4, HSPA1B, PLOD1, EEF1A1, HSPA6, PAWR, RFX5, CNOT1, ARHGAP17, SEPTIN7, EDC4, GCN1, PRKAR2A, PCBP3, HNRNPK, MSH6, TSG101,
PDCD10, NELFA, ANLN, NFIA, MAD1L1, ACTG2, ABCF1, ARHGAP44, POLH, LMNB2, PSME3, SACK1C, EFTUD2, TCOF1, CNOT11, KLHL9, NDRG1, CLASP1, WRNIP1, NFAT5, FOCAD, KPNB1, HSP90AA1, PFKP, FHL3,
MSANTD2, FHOD1, LMNA, EIF4G1, EEF1A2, TERF2, CNOT7, KIF23, WDHD1, SEC16A, HSPA2, COIL, TUBB4B, KHDRBS2, CKAP5, RAD51AP1, VIM, PPP1CB, KDM1A, TDRD3, SEPTIN9, IQGAP1, CCT2, KCTD1, VPS28,
RIF1, GTF2I, TBC1D20, CMAS, SEPTIN2, PPP1R13L, GATAD2B, CTBP1, MORC2, LOC100128226, GTF3C2, CTBP2, EIF4A3, RPA2

Gene list: BL5061 (POLH)
